Organism: Sus scrofa
Source: Gene Ontology annotations
Aspect: biological process
Evidence codes: ISS sequence or structural similarity

Genes annotated directly (1):
- ATG4D (autophagy related 4D cysteine peptidase): involved in, ISS

GO term: protein delipidation
The breakage of covalent bonds to detach lipid groups from a protein.
Identifier: GO:0051697
Parent terms: is a protein modification process
